Organism: Homo sapiens
Source: Harmonizome dataset GeneSigDB Published Gene Signatures
Set type: PubMedID
Association: gene-PubMedID associations by PubMedID of publication reporting gene signature
Measurement: association by data aggregation

Genes (69):
ALDH2, ANXA5, APOE, ATP6V0C, B4GALT5, C3, CADM1, CCL19, CD81, CEBPB, CFLAR, COTL1, CTDNEP1, DBNDD2, DESI1, DLL1, DNAJB11, DTX3L, FILIP1L, FLCN, GIMAP1, GIMAP5, GIMAP8, GLRX, GZMM,
HSPA1B, IFNGR1, INPP1, IRAK3, LAG3, LIMA1, LRRFIP1, MFAP5, MINK1, MT1E, MT1F, MT1G, MT1H, MT1X, MT2A, MTF1, MYO1F, PALM2AKAP2, PEX19, PPP1R18, RAB31, RTN4, S100A11P1, SAMHD1, SBNO2,
SDCCAG8, SEC31A, SERPINA3, SLC25A11, SLC2A6, SLC38A5, SOCS3, SOD2, SPRY4, SPTAN1, SRSF6, TGM2, TMEM176A, TMEM176B, TNS1, TYMP, VEGFA, ZDHHC8, ZFHX3

Gene set: 18006812-TableS5
Study: PMID:18006812
Link: http://genesigdb.org/genesigdb/signaturedetail.jsp?signatureId=18006812-TableS5
